regulation of cellular localization (GO:0060341)
Rattus norvegicus, miEAA, GO Annotations indirect mature

microRNAs (10):
- rno-miR-132-3p
- rno-miR-144-3p
- rno-miR-21-3p
- rno-miR-21-5p
- rno-miR-212-3p
- rno-miR-216a-5p
- rno-miR-26a-5p
- rno-miR-26b-5p
- rno-miR-30c-5p
- rno-miR-351-5p
